mitochondrial alpha-ketoglutarate transmembrane transport
Mus musculus, Gene Ontology annotations

The process in which alpha-ketoglutarate is transported across a mitochondrial membrane, into or out of the mitochondrion.

Identifier: GO:1990550
Synonyms: mitochondrial 2-oxoglutarate transmembrane transport
Parent terms: is a alpha-ketoglutarate transport; is a carboxylic acid transmembrane transport
Aspect: biological process
Evidence codes: IEA electronic annotation; ISO sequence orthology

Genes annotated directly (1):
- Slc25a21 (solute carrier family 25 (mitochondrial oxodicarboxylate carrier), member 21): involved in, IEA; ISO
